Organism: Homo sapiens
Source: Harmonizome dataset Allen Brain Atlas Adult Human Brain Tissue Gene Expression Profiles
Set type: tissue
Association: gene-tissue associations by differential expression of gene across tissues
Measurement: gene expression by microarray

High expression (98):
- KCNMB3 (potassium calcium-activated channel subfamily M regulatory beta subunit 3)
- TDO2 (tryptophan 2,3-dioxygenase)
- ZMYND8 (zinc finger MYND-type containing 8)
- PTGS1 (prostaglandin-endoperoxide synthase 1)
- PTH2R (parathyroid hormone 2 receptor)
- XKR9 (XK related 9)
- GCC2 (GRIP and coiled-coil domain containing 2)
- KRR1 (KRR1 small subunit processome component)
- COX7A1 (cytochrome c oxidase subunit 7A1)
- MAT2B (methionine adenosyltransferase 2 non-catalytic beta subunit)
- TRAM2 (translocation associated membrane protein 2)
- SLC39A14 (solute carrier family 39 member 14)
- TEX29 (testis expressed 29)
- RTKN2 (rhotekin 2)
- RANBP2 (RAN binding protein 2)
- MCF2L2 (MCF.2 cell line derived transforming sequence-like 2)
- HTR1F (5-hydroxytryptamine receptor 1F)
- MYSM1 (Myb like, SWIRM and MPN domains 1)
- DPP4 (dipeptidyl peptidase 4)
- TDRD1 (tudor domain containing 1)
- LOC100133150 (uncharacterized LOC100133150)
- EIF4E1B (eukaryotic translation initiation factor 4E family member 1B)
- CLDN22 (claudin 22)
- OR2L8 (olfactory receptor family 2 subfamily L member 8)
- SOST (sclerostin)
- SACK1D (scaffolding CK1 anchoring protein D)
- KRTDAP (keratinocyte differentiation associated protein)
- RB1CC1 (RB1 inducible coiled-coil 1)
- HEXIM1 (HEXIM P-TEFb complex subunit 1)
- UGP2 (UDP-glucose pyrophosphorylase 2)
- RFX8 (regulatory factor X8)
- OR2L3 (olfactory receptor family 2 subfamily L member 3)
- SLU7 (spliceosome associated SLU7)
- STX19 (syntaxin 19)
- FES (FES proto-oncogene, tyrosine kinase)
- BCL7B (BAF chromatin remodeling complex subunit BCL7B)
- ING1 (inhibitor of growth family member 1)
- SGCG (sarcoglycan gamma)
- DRC4 (dynein regulatory complex subunit 4)
- FBXO16 (F-box protein 16)
- CHAF1A (chromatin assembly factor 1 subunit A)
- PLXDC1 (plexin domain containing 1)
- MAP3K13 (mitogen-activated protein kinase kinase kinase 13)
- SPIDR (scaffold protein involved in DNA repair)
- FCRLB (Fc receptor like B)
- FBXO33 (F-box protein 33)
- LOC283788 (FSHD region gene 1 pseudogene)
- RPS6KC1 (ribosomal protein S6 kinase C1)
- KDM3A (lysine demethylase 3A)
- TRIM51G (tripartite motif-containing 51G)
- NCKIPSD (NCK interacting protein with SH3 domain)
- DPY19L2 (dpy-19 like 2)
- LIN28B (lin-28 RNA binding posttranscriptional regulator B)
- BTBD8 (BTB domain containing 8)
- FGF12 (fibroblast growth factor 12)
- PCDHB6 (protocadherin beta 6)
- PLEKHM2 (pleckstrin homology and RUN domain containing M2)
- OR2M5 (olfactory receptor family 2 subfamily M member 5)
- PJVK (pejvakin)
- SLC38A11 (solute carrier family 38 member 11)
- ANPEP (alanyl aminopeptidase, membrane)
- SLC25A12 (solute carrier family 25 member 12)
- PLEKHA5 (pleckstrin homology domain containing A5)
- HDDC3 (HD domain containing 3)
- TM7SF3 (transmembrane 7 superfamily member 3)
- STOX2 (storkhead box 2)
- ANKRD26 (ankyrin repeat domain 26)
- DDX42 (DEAD-box helicase 42)
- LMOD3 (leiomodin 3)
- RASD1 (ras related dexamethasone induced 1)
- STEAP2 (STEAP2 metalloreductase)
- ZNF25 (zinc finger protein 25)
- IFT57 (intraflagellar transport 57)
- POTEF (POTE ankyrin domain family member F)
- LYRM7 (LYR motif containing 7)
- EIF2S1 (eukaryotic translation initiation factor 2 subunit alpha)
- KIF16B (kinesin family member 16B)
- ANKRD62 (ankyrin repeat domain 62)
- WDR4 (WDR4 tRNA N7-guanosine methyltransferase non-catalytic subunit)
- RAP2A (RAP2A, member of RAS oncogene family)
- ZNF365 (zinc finger protein 365)
- TAF1D (TATA-box binding protein associated factor, RNA polymerase I subunit D)
- SLC22A9 (solute carrier family 22 member 9)
- ACTR1B (actin related protein 1B)
- PRB2 (proline rich protein BstNI subfamily 2)
- RAD54B (RAD54 homolog B)
- PRB1 (proline rich protein BstNI subfamily 1)
- PPL (periplakin)
- CBX7 (chromobox 7)
- MPHOSPH8 (M-phase phosphoprotein 8)
- ABCF2 (ATP binding cassette subfamily F member 2)
- LMTK2 (lemur tail kinase 2)
- STAT4 (signal transducer and activator of transcription 4)
- RAD51AP2 (RAD51 associated protein 2)
- SERTAD4 (SERTA domain containing 4)
- HMG20A (high mobility group 20A)
- ARL4A (ARF like GTPase 4A)
- FAM217B (family with sequence similarity 217 member B)

Low expression (247):
SNRPD3, TUBB2B, ZDHHC12, CGAS, TAS1R1, SHH, TP53, HSD3B7, ECHDC3, TDRG1, FXYD3, LOC644083, ZNF229, SPATA31E1, NATD1, NECTIN2, PCDHGC3, FOLR1, PRRX1, NFATC1, TYMP, MYO15B, ARSI, KRTAP12-1, SLC17A3,
ARHGAP4, NANP, APOBEC3F, SFMBT2, UCMA, OR4P4, ST14, NKAIN4, ABCC6, CCDC85C, MS4A6E, RFX2, ELOA3P, TCF7L1, ARSD, AXL, CALCR, LGALS7, AQP5, KRTAP19-7, UGT2B10, DAND5, MYD88, CYP24A1, CNN3,
PSME1, GLI2, APOE, IFI27L2, HPDL, CD99, TCF7, LOC100129831, TSPAN18, DKFZP434A062, S100A14, WTIP, TRIP6, PLEKHO2, CCN4, PLIN5, OPLAH, SLC38A12, BTBD17, SPI1, F11, MMAA, CCNB3, ZNF572, MOCOS,
CELA1, MT1F, PTCH1, CELA2A, BCL7C, PLCD3, GCH1, SNX20, MYL2, IL4I1, TBX10, FZD9, LOC79999, TMEM182, ACKR2, CBX8, LOC401176, CHRNA4, NPC1L1, PHEX, ELOVL2, APOL5, ZNF480, LRRC36, CD302,
SALL4, GPC3, KRT34, TTR, H2BC13, RXFP3, SYCE3, SSC5D, CSNK1D, LINC00886, ALDH9A1, ST20, MIR99AHG, RD3, PLCD1, RHOD, FXYD1, ZAP70, POU4F1, SOAT2, PITX2, FOXN3-AS1, ALKBH7, GABRQ, GPR39,
TRAF3IP2, PIAS3, ACSF2, DUSP9, MPIG6B, TAL2, SERF2, CIDEB, SLC30A2, SLA, SLC8B1, SLC12A1, CNMD, ZNF687, GPR35, RNF151, NSMCE1, LMNTD2, FIBCD1, EFEMP1, TGM7, DCD, GABRR1, RBMY1A3P, MARCO,
TRIL, SHISAL2A, POLR2J, SLC2A10, DBI, NRL, PLSCR5, ACOX2, IL17RD, LMOD2, STEAP3, ERLIN2, ZNF93, PPP2R3B, S100A16, PPIB, BCL2L12, PAFAH2, SLC2A4RG, SMO, POFUT2, SMAGP, PLSCR4, AZU1, GLYCTK,
PGM5-AS1, ATP1B2, APOM, SCIMP, TFDP2, ZFAND3, POLR2L, KCTD11, SUGCT, SNAI2, PAPPA, C6orf132, MAGEB16, SMPDL3B, LTB4R2, DDAH2, SLC35G1, CEL, CHST14, LOC100294391, KRT39, FAM181A, NHERF1, RAB38, FERD3L,
H2BC9, DHRS2, ACTL7A, ZNF311, CC2D2A, ANO10, ZFAND6, RAB20, TMEM238, GRID2, SPMIP8, FYB2, LOC388849, F2RL3, GDF5, EPHX1, SLC22A13, KIF12, APLN, KCNG2, SLCO6A1, POLR2J2, IL33, HCK, PYGO1,
SAMD9L, PERP, FAM3D, POU2F3, TMEM52, TBC1D10C, NPB, NYNRIN, H2BC17, ADH4, GPR37L1, MAGEA10, NLRP1, S1PR1, CACFD1, H2BC14, CDHR5, SDC2, KRTAP19-4, EN2, CASP9, H2AC11

Gene list: superior occipital gyrus, left, superior bank of gyrus
